Gene list: PMC11012486__F1
Species: Homo sapiens
Database: Harmonizome dataset PFOCR Pathway Figure Associations 2024
Description: Identification of PTPN12 Phosphatase as a Novel Negative Regulator of Hippo Pathway Effectors YAP/TAZ in Breast Cancer (Pathway Figure Optical Character Recognition, )
Study: PMC11012486
Link: https://pfocr.wikipathways.org/figures/PMC11012486__F1.html
Set type: pathway
Association: protein-pathway associations extracted from figures in published literature
Measurement: association by literature curation

Genes (12):
AMOT, AXL, FAT4, ITCH, LATS1, LATS2, LPA, MST1, PTPN14, PTPN21, RHO, WWP1
